# NCIH1092

Organism: Homo sapiens
Source: Harmonizome dataset DepMap CRISPR Gene Dependency
Set type: cell line
Association: gene-cell line associations by sensitivity of cell line to gene knockdown
Measurement: relative cell proliferation

Small Cell Lung Cancer cell line (Cancer Dependency Map)

Genes (750):
ANKRD37, MYCL, TBCEL, SLC8A1, KIF1B, FAM110B, PNPLA4, IFFO1, CCDC177, TAGLN, GLB1L3, PHF21A, FCN2, H1-8, KIF9, CEACAM5, ZMYND12, ANGPT2, DYRK3, TAS2R4, CERS6, LMO7, HTR1D, CTSV, ASCL1,
INSIG1, WNT7A, GPR157, CUL9, KIF6, AGO1, TAOK1, EPHA5, SUSD5, CXCL14, CNDP1, SLC27A2, TBC1D24, FAM47C, ZNF134, FAN1, MACF1, BTN3A3, CLCN6, MT3, NTF3, SCAPER, TMEM256, STARD4, TRIM67,
SPTAN1, MCF2L, SGPP2, CYP2F1, PCDHGB3, KCNH5, PHF13, ESYT3, FOXC1, CLEC1A, TUSC3, FOXN3, IFIT2, NXPE4, BEST1, PAX1, TNRC6B, ADGRL1, TPP2, ZNF496, RP1L1, DYNLT2, FAM194C, PNLDC1, LARGE1,
RHOBTB1, ZSCAN5A, GREM2, NOL4, NRARP, PIWIL1, BTBD17, TAS2R14, KNG1, CSF3R, TEX11, SPINK13, PLK3, ERMAP, SLC41A2, ZNF695, EPHA2, ZNF799, CUBN, INSM1, ARHGEF10, STRIP2, SLC19A3, SPARC, CCR4,
SLC66A3, FOXA2, CNNM1, ZBED11, MCHR1, VSNL1, FAM219B, OR8B12, OR5V1, IGFBP4, STXBP1, EFHD2, OXTR, MACO1, SELENON, TREML2, TRPC6, SLCO1B3, RASGRF1, AK8, ISOC1, C1QB, XG, NRGN, C6orf62,
EFR3B, KDM2B, RARB, ZNF181, PCDHB6, ROBO4, CNTN6, NOX1, SRGAP3, CEACAM1, FOXA1, MAP4K4, TPSD1, TTYH2, EMILIN3, LMBR1, ARRDC1, TJP3, TMEM260, DACT2, VLDLR, EXPH5, ADAMTSL3, ATG4D, SLC4A11,
RPUSD2, SQLE, SAPCD2, ABCB10, PCCB, RHEX, PMAIP1, ABTB2, CAV2, IRX2, GML, RASL11A, ADPRS, PTPRK, ME3, ZNF728, NAA60, CD99L2, PXDN, BTBD9, BACE1, SECISBP2L, BARX2, BCOR, EIF4G3,
SP140L, CEACAM3, PLXNA2, MCEE, SNTN, PDE6B, CNKSR3, ETFRF1, GBX2, ST7, ELOVL2, PAPPA, SVEP1, PXT1, DPYSL2, CRIPT, CADPS2, ECE1, SLC37A3, SLC35F2, AFF3, TMEM37, ELFN1, DPRX, TSR3,
HBM, IGSF9B, NABP2, MINDY4, OR2T10, LRP2BP, PREX2, PPP2R1B, PRDM14, RAP2A, ALPL, IGF2R, FZD9, ANKK1, SLC6A15, NUDT10, INSR, CARD8, DNAJB14, SOX1, TAS1R1, CCDC160, PLOD1, RNF224, CPLANE2,
RB1, NPPA, SREK1IP1, AZIN2, WDTC1, PBOV1, IGFBP5, OR5AU1, TMEM179, GRHL3, TPSAB1, RPS6KA2, FNDC11, PARP10, FREY1, SLC13A5, TMEM139, GCNT4, PRDM2, OR10G9, PCNX2, GPBAR1, SH3GL3, KRT32, DUSP16,
UGT1A1, KIAA1549, PFN4, SLC2A6, SLC2A5, TMCC3, PLEKHG4, IL20RA, OPN3, ZSWIM3, CDKN2A, MANEAL, CYB5R3, TMEM223, RANBP10, E2F1, HTRA1, ZNF41, TWF2, NPTXR, METTL24, OR2T35, SLC25A39, SRSF4, SAPCD1,
SELENOW, SLC9D1, SLC5A1, TNFRSF25, ODAD3, IL15, TNNC2, PTGR3, UBQLN1, MOB2, LRRC38, HPCA, CTSC, DRC11, STX12, MLEC, AVP, GATD3, PLXND1, F9, CCDC50, DCD, GRK3, KIFC2, TGFB3,
KDF1, HOXD8, IL36R, P4HA1, AMMECR1L, NOS1, ALAS1, SRSF12, ARHGAP27, ZNF385B, TTC5, PDK3, PCBD2, ADGRF4, ZC2HC1C, EPHB2, CNIH4, PEF1, SCARA5, SHISA6, UCK1, RANGRF, CASP7, IGF1, HYAL2,
ADAMTS9, AKR1A1, CCDC102A, YWHAH, TYROBP, HOXB5, SLC13A3, VMO1, SLFN13, IL18, N4BP2L2, ADGRL3, RAB38, RAD21L1, DAPK1, TRIM49D1, ELK4, DAO, LHX9, NEUROG3, CDK17, ZSWIM6, RAB4A, AADAT, GRIN2C,
WIPF2, OR52E6, PCDHA9, NPW, CCDC126, CBX1, P3H1, ADAMTS13, GAD1, CD52, ACOT8, PKDCC, GPRIN1, UCN, ADGRE2, SLC26A1, IYD, MAPK3, SMPD1, HOGA1, UTS2B, PI16, INSYN2A, DZIP1L, ICAM5,
KLK12, LRRC26, TMEM144, TOX3, IGDCC4, TMEM63B, TSSK3, FAM86B2, SDC3, ZNF768, PPARD, ARFIP2, SP4, SOCS6, ADAM7, GPD1, TMCO4, FOS, ATP2B4, PPIAL4G, TFAP2E, KLHL13, CTAGE1, JPT2, GARIN1B,
BCLAF3, ANKRD28, DCAF4L2, RASSF5, UGGT2, PADI2, FOXJ3, ZNF202, TMEM154, FAM171B, TMX4, TMEM150B, DNAJC6, TMEM205, KLHDC8A, USP54, CAMKK1, PBRM1, PRM1, PTGER1, SP140, NXPE2, GJD2, ZNF585A, NHSL3,
FDXACB1, SLC15A3, STK40, DEFB134, C15orf62, PCDHA3, TRIML2, COL22A1, PINK1, DEF8, RALGDS, RCAN3, OR2T27, MEX3D, METRN, AGAP3, SAXO1, ZSCAN23, CEP131, RIMKLA, CNOT6L, FAM229A, NUCB1, GIP, NME4,
PTPRU, PARD6G, ZGRF1, SLITRK2, SPATA19, FAM89A, PPP1R3G, WFIKKN1, DHX58, KRTAP12-4, PIGS, NSMF, RAVER1, CNTLN, SYNE2, AP3S1, UQCC4, OR8B2, GNMT, MUC21, CFC1B, MCF2L2, RTN3, ANO6, C3orf22,
GLS2, GPR146, PHKA2, PNMA6A, GCNT1, GAP43, SIRAL1, LHFPL1, MEIOC, AMER2, ZSCAN20, TLR5, LZTS1, TOR1AIP1, AGTRAP, FYCO1, CP, EML5, NR2C2, GNRH2, MFNG, CCR9, TM9SF1, POMGNT2, USP28,
TMEM45B, KCNG2, SUSD1, VCF1, ABCB11, EPC2, TRIM77, CNTN2, CDC42EP4, IGSF5, PCDHGB1, SIGLEC1, CA6, PAFAH1B2, TLE6, TAS2R20, CDR2L, ZNF114, ZNF18, PUS1, C16orf95, EHD2, CCDC110, KLRD1, ABCA5,
OPRM1, POGLUT3, TC2N, THRB, FOXL2NB, MMP7, IRS2, CRISPLD2, AP4E1, SETD7, ZC3H12A, BLID, HESX1, GRIN3B, PDE3A, ARRB1, HMOX1, R3HCC1L, CEP72, KCTD13, GPR180, CCNO, PDIK1L, RBM15B, SLIT1,
KALRN, ZNF610, NMNAT1, THYN1, CCDC167, E2F3, PM20D1, SOX2, SLC4A3, CIMIP2A, FMN2, GTF2IRD1, AKAP3, GLRB, PLD6, SLC25A43, MARVELD3, ZC3H7B, DYNAP, PITHD1, MCF2, ZNF660, ABCA7, ATXN2, STUM,
CEP19, BPNT1, NEO1, TGM7, FBH1, OR51E1, FNDC1, HK3, RASL12, DDX17, SFT2D1, CACNA2D3, CDH22, TNFSF15, MYH1, CAVIN1, SLC6A5, BCO1, NLGN2, TMEM135, ZFHX4, EMP3, SLC12A6, SHH, ERCC6L2,
IFNGR2, ICOS, ZBTB16, NME5, ARL10, VGF, SHROOM2, OSGEPL1, CIB1, ZNF135, SLC7A3, ZCWPW2, CDYL2, CCNJ, TSHZ1, PRLH, ZIC4, CDKN2D, GJA4, PER1, CEACAM21, KLHL27, EBF3, YY2, BAHD1,
KAT2A, ACOT7, PLG, STX6, OR52M1, MAP7D1, NAV1, CMIP, WBP1L, ZDHHC15, NOS3, ITIH3, EML2, E2F5, PGK2, HAGHL, BIVM, CFAP221, OSGIN1, DNAJC12, PCDHB16, AKAP7, ITGA9, ZC3H6, DUSP15,
COL4A2, FOXL2, ATP5MK, SIGLEC6, HPGDS, PTMS, SH3BP1, CBLN2, CST8, EPN3, PGP, VSX1, TRAF3IP2, RHOU, C5orf52, FAM216A, HOXD1, LIPM, ADAMTS15, FOXO4, MPZL3, MYPOP, C2orf76, GRPEL2, SRD5A1,
NR0B1, CFP, TM4SF20, C2orf15, GPATCH8, RAB5A, KCNC1, ISM1, CC2D2B, ACTRT3, RPRD2, ST6GALNAC2, NIPAL2, HNRNPR, PAX7, CBY1, INPPL1, GPX1, RS1, CGRRF1, AP1S2, ACOT2, DNAJB2, TSPAN8, FAT1,
SLC25A41, NQO1, CACNA2D1, HOXD10, NIPSNAP1, PLEKHH2, ZDHHC13, NOTCH1, ZC3H12B, SLCO1B1, HECTD3, CDH17, VAX2, RNF130, GPRC5C, SDC2, STARD10, NBEAL1, MTCL1, MGARP, OR51E2, GALNT9, SGPP1, HS3ST3B1, OR13C8,
FRA10AC1, SEMG2, NF1, PHC2, LHX3, ING4, GLT1D1, VSTM5, SAR1B, LMNTD2, MPHOSPH9, CIB2, LDHAL6B, GPATCH1, FZD1, AMDHD2, UTF1, TMEM254, ADSS1, CYP4F22, RBP4, PPM1N, DOK7, CALHM1, NPPB

Link: https://depmap.org/portal/cell_line/ACH-000514
